# protein localization involved in acrosome reaction

Organism: Mus musculus
Source: Gene Ontology annotations
Aspect: biological process
Evidence codes: IDA direct assay

The actin-based process in which a protein is transported to, or maintained in, a specific location in the sperm as part of the acrosome reaction.

Genes annotated directly (1):
- Glipr1l1 (GLI pathogenesis-related 1 like 1): involved in, IDA (part of fusion of sperm to egg plasma membrane involved in single fertilization) PMID:31672133

Identifier: GO:0060476
Synonyms: protein localisation involved in acrosome reaction
Parent terms: is a intracellular protein localization; is a actin filament-based process; part of acrosome reaction
